Organism: Homo sapiens
Source: Enrichr library Rare Diseases GeneRIF ARCHS4 Predictions
Set type: genes associated with a disease
Resource: https://www.ncbi.nlm.nih.gov/gene/about-generif

Genes (200):
NLRC5, TYMP, SECTM1, SLC15A3, SIGLEC14, FCGR2B, LILRA5, LSP1, PTPRJ, LILRB1, ADGRE5, EMILIN2, STX11, MYO1F, NPL, HELZ2, PTPRE, CTSS, CCR1, FMNL1, FCGR2C, TYROBP, MPEG1, SIRPB1, NCKAP1L,
FGL2, PIK3R5, FPR2, HCLS1, TLR4, IL6R, LGALS9, OGFRL1, CYBB, GBP2, ARHGAP25, SPI1, PIK3CD, PLEKHO2, RNF149, ALOX5, ADGRE2, NCF2, APOL6, LRRC25, SQOR, PIK3AP1, LAPTM5, TBXAS1, APBB1IP,
CSF1R, PRKCD, EFHD2, MEFV, TNIP1, PTPN6, ITGAX, LILRB4, NCF1C, TLR1, TMEM127, GLT1D1, VAV1, IL10RA, PPM1M, IRF5, GPSM3, ISG20, CD86, FGD2, OAS2, CD300LB, ITGAM, SOD2, PLEKHO1,
ADCY7, FGR, LILRB2, PSAP, HLA-A, NCF1B, GMIP, RUNX3, RNF19B, LILRA6, CCDC88B, FPR1, C3AR1, MYO9B, IL4R, TRIM25, IL17RA, APOBR, AOAH, LYN, EPSTI1, ARRB2, SMAP2, ADAM8, SLAMF7,
NOD2, TCIRG1, BCL6, PILRA, STAT6, TRIM22, NCF1, WIPF1, MYO1G, IFIT3, MGAT1, NFAM1, ARAP1, CHST15, CD4, DHX58, RASSF5, RASSF2, CD68, DDX60L, CFP, WAS, SIRPA, CYTH4, NLRC4,
CFLAR, MX2, TNFRSF1B, ACSL1, ARHGAP27, TNFRSF14, NADK, SP110, VSIR, LCP2, SLC43A2, CORO1A, OAS1, IRF1, TRAF1, AKNA, PTAFR, TFEB, CD48, RPS6KA1, VASP, HLA-B, ARHGAP45, GPR132, CLEC7A,
NINJ1, CLEC4E, SAMHD1, IRF9, PTPRC, EHD1, PARP14, EVI2B, DTX3L, LCP1, TLR2, C5AR1, AQP9, CSF2RB, ARHGAP30, TAP1, CDC42SE1, DOCK10, SIGLEC9, PTK2B, CYTH1, APOBEC3A, SIGLEC1, LILRB3, SUSD6,
HK3, P2RY13, THEMIS2, DOCK2, OSCAR, ADA2, DOCK8, LITAF, TEP1, CCR5, HLA-E, TLR8, PPP1R18, RIN3, IGSF6, MAN2B1, PLCB2, NFKB2, CD274, BCL3, TLR6, AMPD3, HCK, CD53, TNFAIP2

Set: Autoimmune peripheral neuropathy
